Organism: Homo sapiens
Source: DisGeNET, all sources
Class: Disease or Syndrome

Score below 0.1, mostly text-mined (6):
- RET (ret proto-oncogene)
- CPA1 (carboxypeptidase A1)
- CTNNB1 (catenin beta 1)
- PDX1 (pancreatic and duodenal homeobox 1)
- PTCH1 (patched 1)
- PDHX (pyruvate dehydrogenase complex component X)

Disease: Disorder of endocrine pancreas
UMLS: C0271633
